Organism: Rattus norvegicus
Source: Alliance of Genome Resources disease annotations
Evidence codes: IEA electronic annotation

Associated genes (1):
- Hyal2 (hyaluronidase 2): implicated via orthology, IEA based on HYAL2 (Hsa)

Disease: Muggenthaler-Chowdhury-Chioza syndrome
A syndrome characterized by craniofacial dysmorphism, most consistently hypertelorism and a broad flat nose, myopia, and variable additional features including congenital cardiac anomalies, orofacial clefting, and hearing loss that has material basis in homozygous or compound heterozygous mutation in the HYAL2 gene on chromosome 3p21.
Identifier: DOID:0070805
Synonyms: FRONTONASAL DYSPLASIA AND MYOPIA WITH OR WITHOUT CARDIAC MALFORMATION AND CLEFT LIP/PALATE; HYAL2-RELATED DISORDER; MCCS
Parent terms: is a autosomal recessive disease; is a syndrome
